MEPROBAMATE
Homo sapiens, Harmonizome dataset DGIdb Drug Targets 2026

Link: https://dgidb.org/results?searchType=drug&searchTerms=MEPROBAMATE
Set type: drug
Association: protein-drug associations by data aggregation and curation
Measurement: association by data aggregation

Genes (18):
- PDF (peptide deformylase, mitochondrial)
- PRKCE (protein kinase C epsilon)
- GABRA1 (gamma-aminobutyric acid type A receptor subunit alpha1)
- GABRA4 (gamma-aminobutyric acid type A receptor subunit alpha4)
- GABRA6 (gamma-aminobutyric acid type A receptor subunit alpha6)
- GABRA3 (gamma-aminobutyric acid type A receptor subunit alpha3)
- GABRA2 (gamma-aminobutyric acid type A receptor subunit alpha2)
- GABRA5 (gamma-aminobutyric acid type A receptor subunit alpha5)
- GABRQ (gamma-aminobutyric acid type A receptor subunit theta)
- GABRG1 (gamma-aminobutyric acid type A receptor subunit gamma1)
- GABRE (gamma-aminobutyric acid type A receptor subunit epsilon)
- GABRD (gamma-aminobutyric acid type A receptor subunit delta)
- GABRB3 (gamma-aminobutyric acid type A receptor subunit beta3)
- GABRB1 (gamma-aminobutyric acid type A receptor subunit beta1)
- GABRG2 (gamma-aminobutyric acid type A receptor subunit gamma2)
- GABRP (gamma-aminobutyric acid type A receptor subunit pi)
- GABRB2 (gamma-aminobutyric acid type A receptor subunit beta2)
- GABRG3 (gamma-aminobutyric acid type A receptor subunit gamma3)
